Organism: Mus musculus
Source: miEAA, miRWalk GO mature

microRNAs (2):
mmu-miR-24-3p, mmu-miR-149-5p

microRNA set: GO0000940 condensed chromosome outer kinetochore
